ATP-dependent polyribonucleotide 5'-hydroxyl-kinase activity
Caenorhabditis elegans, Gene Ontology annotations

Catalysis of the reaction: ATP + 5'-dephospho-RNA = ADP + 5'-phospho-RNA.

Identifier: GO:0051736
Synonyms: ATP-dependent polyribonucleotide kinase activity; ATP-dependent RNA kinase activity
Parent terms: is a ATP-dependent polynucleotide 5'-hydroxyl-kinase activity
Aspect: molecular function
Evidence codes: IDA direct assay

Genes annotated directly (1):
- clpf-1 (Clp1 C-terminal domain-containing protein;Protein clpf-1): enables, IDA PMID:24813946
